Organism: Mus musculus
Source: miEAA, GO Annotations mature

microRNAs (1):
- mmu-miR-124-3p

microRNA set: negative regulation of microglial cell activation (GO:1903979)
